Organism: Mus musculus
Source: miEAA, GO Annotations indirect mature

microRNAs (11):
mmu-miR-324-3p, mmu-miR-1199-5p, mmu-miR-181a-5p, mmu-miR-1896, mmu-miR-709, mmu-miR-5135, mmu-let-7b-5p, mmu-miR-3089-5p, mmu-miR-665-3p, mmu-miR-1195, mmu-miR-298-5p

microRNA set: negative regulation of mRNA modification (GO:0090367)
